Phenotype: inviable swollen vegetative cell with abnormal cell shape
Species: Schizosaccharomyces pombe
Database: PomBase single-locus phenotype annotations
Description: A cell morphology phenotype observed in the vegetative growth phase of the life cycle in which a cell is inviable, and has an abnormal shape and a larger volume than normal.
Identifier: FYPO:0002415
Synonyms: inviable swollen cell with abnormal cell shape during vegetative growth; inviable vegetative cell with increased cell volume and abnormal cell shape; lethal; swollen vegetative cell with abnormal cell shape
Parent terms: is a inviable swollen vegetative cell; is a inviable vegetative cell with abnormal cell shape
Child terms with annotated genes: inviable swollen spheroid vegetative cell (4); inviable swollen curved vegetative cell (1); inviable swollen elongated septated vegetative cell (7); inviable after spore germination, without cell division, with swollen elongated germ tube (7); inviable after spore germination, without cell division, swollen binucleate cell with central constriction (3); inviable swollen pear-shaped vegetative cell (2); inviable branched, swollen vegetative cell (7); inviable after spore germination, multiple cell divisions, swollen, elongated cell (1)

Genes whose perturbation gives this phenotype (2):
- ksg1 (serine/threonine protein kinase Ksg1): ksg1+ (wild_type, Overexpression, microscopy) PMID:14625898
- pfs2 (mRNA cleavage and polyadenylation specificity factor complex, WD repeat protein Pfs2): pfs2delta (deletion, microscopy) PMID:23697806

Further genes annotated to more specific terms (21):
- btn1 (battenin CLN3 family protein)
- nuc2 (anaphase-promoting complex TPR lobe subcomplex subunit Apc3)
- rho1 (Rho family GTPase Rho1)
- ssn6 (transcriptional corepressor Ssn6)
- orb6 (serine/threonine protein kinase Orb6)
- byr4 (two-component GAP Byr4)
- ssr2 (SWI/SNF and RSC complex subunit Ssr2)
- bgs1 (primary septum and spore wall linear 1,3-beta-glucan synthase catalytic subunit Bgs1)
- paa1 (serine/threonine protein phosphatase PP2A scaffold subunit Paa1)
- cdc12 (cytokinetic formin Cdc12)
- tbf1 (DNA-binding factor Trf1)
- rga4 (Rho-type GTPase-activating protein Rga4)
- myo1 (myosin I myo1)
- cdc22 (ribonucleoside reductase large subunit Cdc22)
- rtp1 (RNA polymerase II nuclear import protein Rtp1)
- pof10 (F-box/WD repeat protein Pof10)
- cdc16 (two-component GAP Cdc16)
- cdc8 (tropomyosin)
- sbg1 (actinomyosin ring linker protein Sbg1)
- myo2 (myosin II heavy chain myo2)
- cdc3 (profilin)
